Organism: Mus musculus
Source: miEAA, GO Annotations indirect mature

microRNAs (13):
mmu-miR-129-5p, mmu-miR-298-5p, mmu-miR-30e-5p, mmu-miR-329-3p, mmu-miR-33-5p, mmu-miR-362-3p, mmu-miR-450b-5p, mmu-miR-546, mmu-miR-672-5p, mmu-miR-709, mmu-miR-743a-3p, mmu-miR-743b-3p, mmu-miR-758-3p

microRNA set: apoptotic chromosome condensation (GO:0030263)
